positive regulation of purine nucleotide biosynthetic process
Candida albicans SC5314, Gene Ontology annotations

Any process that activates or increases the frequency, rate or extent of purine nucleotide biosynthetic processes.

Identifier: GO:1900373
Synonyms: activation of purine nucleotide anabolism; activation of purine nucleotide biosynthesis; activation of purine nucleotide formation; activation of purine nucleotide synthesis; positive regulation of purine nucleotide anabolism; positive regulation of purine nucleotide biosynthesis
Parent terms: is a positive regulation of nucleotide biosynthetic process; is a regulation of purine nucleotide biosynthetic process; is a positive regulation of purine nucleotide metabolic process
Regulates: positively regulates purine nucleotide biosynthetic process
Aspect: biological process
Evidence codes: IMP mutant phenotype

Genes annotated directly (2):
- BAS1 (Myb-related transcription factor BAS1): acts upstream of or within, IMP PMID:28776040
- GRF10 (Grf10p): acts upstream of or within, IMP PMID:30355670; IMP PMID:28776040
